Gene set: Lung v1-L2-Airway Smooth Muscle
Species: Homo sapiens
Database: Enrichr library Azimuth 2023
Set type: marker genes of a cell type
Resource: https://azimuth.hubmapconsortium.org/

Genes (9):
- ACTA2 (actin alpha 2, smooth muscle)
- FLNA (filamin A)
- DSTN (destrin, actin depolymerizing factor)
- KCNAB1 (potassium voltage-gated channel subfamily A regulatory beta subunit 1)
- CASQ2 (calsequestrin 2)
- MYH11 (myosin heavy chain 11)
- MYL9 (myosin light chain 9)
- PLN (phospholamban)
- RERGL (RERG like)
